Organism: Homo sapiens
Source: Probes & Drugs

Targets (9):
- ABCG2 (ATP binding cassette subfamily G member 2 (JR blood group)): biochemical pActivity 5.35
- BCKDK (branched chain keto acid dehydrogenase kinase): biochemical pActivity 8.07; cellular pActivity 7.34
- CYP1A2 (cytochrome P450 family 1 subfamily A member 2): biochemical pActivity 5.96
- CYP2B6 (cytochrome P450 family 2 subfamily B member 6): biochemical pActivity 5.17
- CYP2C8 (cytochrome P450 family 2 subfamily C member 8): biochemical pActivity 4.63
- CYP2C9 (cytochrome P450 family 2 subfamily C member 9): biochemical pActivity 6.0
- SLC22A6 (solute carrier family 22 member 6): cellular pActivity 5.48
- SLC22A8 (solute carrier family 22 member 8): cellular pActivity 6.17
- SLCO1B1 (solute carrier organic anion transporter family member 1B1): cellular pActivity 5.35

Compound: PF-07328948
